Abnormal T cell morphology
Homo sapiens, Human Phenotype Ontology gene annotations

Abnormal increase or decrease of total or subset T cell count. T cells are commonly characterized as CD3+ lymphocytes, or their subpopulations, in the blood, compared to a reference range for a given sex and age-group, measured ex vivo. These may include both TCR alpha/beta and gamma/delta T cells.

Identifier: HP:0002843
Synonyms: Abnormal T cells; Abnormality of T cells; Cellular immune defect; Defective cellular immunity
Parent terms: is a Abnormal lymphocyte morphology
Child terms with annotated genes: Abnormal total T cell number (62); Abnormal T cell subset number (98); Abnormal TCR repertoire (6); Decreased FOXP3-expressing T cell count (1); Decreased CD4+ T cell ZAP-70 protein expression (1)

Genes with this phenotype in their diseases (6):
- CD28 (CD28 molecule): Sézary syndrome (ORPHA:3162, very frequent)
- CD4 (CD4 molecule): T-Cell OKT4 Deficiency (OMIM:613949)
- CTLA4 (cytotoxic T-lymphocyte associated protein 4): Sézary syndrome (ORPHA:3162, very frequent)
- PNP (purine nucleoside phosphorylase): Purine nucleoside phosphorylase deficiency (ORPHA:760, very frequent)
- SMARCAL1 (SNF2 related chromatin remodeling annealing helicase 1): Schimke immuno-osseous dysplasia (OMIM:242900)
- TNFRSF1B (TNF receptor superfamily member 1B): Sézary syndrome (ORPHA:3162, very frequent)

Genes in whose patients this phenotype was looked for and not seen (5):
- PIK3R1 : agammaglobulinemia 7, autosomal recessive (OMIM:615214, 0/1)
- IGLL1 (immunoglobulin lambda like polypeptide 1): agammaglobulinemia 2, autosomal recessive (OMIM:613500, 0/1)
- BLNK (B cell linker): agammaglobulinemia 4, autosomal recessive (OMIM:613502, 0/1)
- CD79A (CD79a molecule): agammaglobulinemia 3, autosomal recessive (OMIM:613501, 0/1)
- CD79B (CD79b molecule): agammaglobulinemia 6, autosomal recessive (OMIM:612692, 0/1)

Further genes annotated to more specific terms (118):
ACP5, ADA, AK2, AP3B1, ATM, ATP6AP2, BCL10, BCL11B, BLM, BTNL2, CARD11, CASP10, CASP8, CD247, CD3D, CD3E, CD3G, CD40LG, CD8A, CIITA, COPG1, COPZ1, CTNNBL1, CTPS1, DCLRE1C,
DEF6, DIAPH1, DMRT2, DNMT3B, DOCK2, DOCK8, EPG5, EXTL3, FAS, FASLG, FCHO1, FOXN1, FOXP3, GATA2, GUK1, HLA-DPB1, HLA-DRB1, IKBKB, IKBKG, IKZF2, IL27RA, IL2RA, IL2RB, IL2RG, IL7,
IL7R, IRF1, IRF4, ITK, ITPR3, IVNS1ABP, JAK3, KDM6A, KMT2D, KNSTRN, LAT, LCK, LCP2, LEP, LEPR, LIG1, LYN, MAGT1, MAN2B2, MAP3K14, MCM10, MYC, NBN, NCKAP1L, NFKBIA,
NHEJ1, NSMCE3, OTULIN, PGM3, PIK3CD, PIK3CG, PIK3R1, POLD1, POLD3, POMP, PRKDC, PSMB9, PTCRA, PTPRC, RAC2, RAG1, RAG2, RASGRP1, RECQL4, RFX5, RFXANK, RFXAP, RHOH, RIPK1, RNF31,
RNU6ATAC, RPA1, SASH3, SEC61A1, SP110, STAT1, STAT5B, STN1, SYK, TBX2, TCF3, TOM1, TOP2B, UNC119, WAS, WDR1, WIPF1, ZAP70
